# decreased epididymal cell proliferation

Organism: Mus musculus
Source: Mouse Genome Informatics, Mammalian Phenotype annotations of single-gene genotypes

decrease in the expansion rate of any epididymal cell population by cell division

Genes whose perturbation gives this phenotype (2):
- Lgr4 (leucine-rich repeat-containing G protein-coupled receptor 4): Lgr4<Gt(pGT0TMpfs)1Wcs>/Lgr4<Gt(pGT0TMpfs)1Wcs> PMID:16406039
- Lhcgr (luteinizing hormone/choriogonadotropin receptor): Lhcgr<tm1Zmlei>/Lhcgr<tm1Zmlei> PMID:12604639

Identifier: MP:0014193
Synonyms: reduced epididymal cell proliferation
Parent terms: is a abnormal epididymal cell proliferation
